microRNA set: CMSS1
Species: Homo sapiens
Database: miEAA, NPInter mature

microRNAs (4):
hsa-miR-539-3p, hsa-miR-384, hsa-miR-219a-5p, hsa-miR-410-3p
